Organism: Homo sapiens
Source: miEAA, miRTarBase mature

microRNAs (18):
hsa-miR-124-3p, hsa-miR-186-5p, hsa-miR-190a-3p, hsa-miR-2116-5p, hsa-miR-22-5p, hsa-miR-26b-5p, hsa-miR-3672, hsa-miR-377-3p, hsa-miR-4677-5p, hsa-miR-4786-5p, hsa-miR-4789-3p, hsa-miR-5011-5p, hsa-miR-526b-5p, hsa-miR-5582-5p, hsa-miR-656-3p, hsa-miR-6864-3p, hsa-miR-769-5p, hsa-miR-8485

microRNA set: RAB3GAP1
